# PMC9538974-JCB 202111137 TableS3.xlsx-AD16 EX527 Down Genes GO BP-Unnamed 90

Organism: Homo sapiens
Source: Enrichr library Rummagene signatures
Set type: gene sets mined from supplementary tables of open-access papers
Resource: https://rummagene.com/

Labelled down (16):
AAMP, ACAD8, ACSL4, AGT, ANGPT4, BTG2, EFEMP1, EFNA1, ENPEP, IGFBP6, NFATC2, NPY2R, NRCAM, PISD, WWC1, ZNF703

Study: PMC9538974
